Organism: Mus musculus
Source: CellMarker 2.0
Tissue: Fetal liver
Condition: normal

Marker genes (2):
- Ccr2 (C-C motif chemokine receptor 2): experiment (PMID 32690901)
- Csf1r (colony stimulating factor 1 receptor): experiment (PMID 32690901)

Cell type: Monocyte-dendritic cell progenitor cell, Fetal liver
Papers: Comparative analysis of cell lineage differentiation during hepatogenesis in humans and mice at the single-cell transcriptome level. Cell research 2020 (PMID 32690901)
